GO term: regulation of androgen receptor signaling pathway
Species: Xenopus laevis
Database: Gene Ontology annotations
Description: Any process that modulates the rate, frequency, or extent of the androgen receptor signaling pathway.
Identifier: GO:0060765
Synonyms: regulation of androgen receptor signalling pathway
Parent terms: is a regulation of intracellular steroid hormone receptor signaling pathway
Regulates: regulates androgen receptor signaling pathway
Child terms with annotated genes: negative regulation of androgen receptor signaling pathway (1)
Aspect: biological process
Evidence codes: ISS sequence or structural similarity

Genes annotated directly (1):
- prmt2.L (protein arginine methyltransferase 2 L homeolog): acts upstream of or within, ISS

Further genes annotated to more specific terms (1):
- tcf21.L (transcription factor 21 L homeolog)
